ZNF394 (zinc finger protein 394)
Homo sapiens, ChEA3 tissue library, lung

Content: genes co-expressed with the factor in samples of this tissue

Co-expressed genes (300):
CYTIP, RHOH, PTGER4, DUSP2, SYTL3, P2RY10, CDC42SE2, PPP3CC, KLHL28, HERPUD2, BTG1, ORAI1, GABPB1, STK17A, LY9, CCNH, RORA, DEDD2, PNRC1, RASGRP1, PBX4, SMAP2, PIK3IP1, TSC22D3, TNFRSF1B,
ISG20, CREM, TOMM20P2, KCNA3, SKAP1, SH2D2A, PRDM1, SIAH2, SNAI3, PRKCH, BATF, CRLF3, CD96, CCSER2, ARHGAP25, ARID5A, GFI1, PITPNC1, IL2RG, CRTAM, NCR3, FYN, IL21R, DUSP10, NSMCE3,
CD53, ACAP1, TBX21, RASSF5, CD28, RP11-23J18.1, EVI2A, ADORA2A, AC125232.1, TBCC, RUNX3, IKZF1, RHBDD2, RNF113A, PRKCQ, ELF1, ICAM3, MRPL53P1, LPXN, RASSF1, LCP1, GATA3, TAP1, LAX1, IL12RB2,
RP11-61L23.2, DEF6, LPAR2, PEBP1P3, KLRC3, UBE2D3, S1PR4, SELPLG, RP11-705C15.2, BORCS5, ADA, TRGC1, TANK, CEP85L, CORO7, TERF2IP, TRBC1, PLCL2, PPP1R16B, LTA, ZMYM5, SARAF, TBX19, JMJD6, CLEC2B,
MATK, LEPROTL1, RNF166, RP11-651P23.4, KMT2E, ITK, INPP5D, EOMES, RP11-75L1.2, SP140, LIME1, GNG2, KLF6, RNASEK, DUSP11, ZNF831, ITM2A, MAP4K1, SLAMF1, CST7, ICOS, CXCR4, C9orf78, COQ10B, PIM1,
STAT5A, AOAH, PTPN22, MCUB, SLA, ZFP36L2, TRAT1, CYFIP2, STK10, KLRB1, ITPRIPL1, RAB8B, GNA13, SAMD3, CD6, ID2, WTAP, NFATC2, CNBP, LYSMD2, TNFSF8, ARHGEF3, ARHGDIB, ADGRE5, GPR65,
FGFR1OP2, ARL4C, DNAJB1, CD58, ZC3HAV1, SUPV3L1, CD5, SNX20, ZNF136, MYO1G, CD69, RP11-572P18.1, MPZL3, TRGV7, CD48, GTF2B, GPBP1, TRGC2, PDE4B, PAXX, TAGAP, STK4, APBB1IP, IGFLR1, LRRC8C,
ALOX5AP, LSM10, RP5-994D16.12, DUSP1, RAB9A, LSP1, SOCS1, MEI1, TRGV9, P2RY8, DENND1C, EIF4EP2, EVI2B, CHIC2, CDC14A, PIGH, OXNAD1, GPR18, SLC7A5P2, IRF1, DOK2, PTPRC, RAC2, UQCRFS1P1, RASAL3,
IL10RA, CD247, NOD2, IPCEF1, RSBN1, GIMAP2, RCSD1, CD300A, FTH1P22, PTPN7, UBE2L6, AL078584.1, GS1-124K5.12, CTSW, LCK, RP4-583P15.14, CD7, TIFA, SH2D1A, PSTPIP1, STAT4, ARHGAP9, FKBP11, MAT2B, FOXO1,
GPR171, NLRP6, FGD3, GTF3A, LTB, IL27RA, GYPC, RBM48, POLR1H, PYHIN1, NCK1, ZNF410, RELB, GMFG, KLRK1, RGS14, ANKRD37, FNBP1, FBXL15, PTGDR, RP11-277P12.6, SCML4, APBA3, MGAT4A, HLA-C,
MTFP1, PTGER2, JAKMIP1, KLRC4, IL2RB, CDADC1, PIM2, IFITM1, PLEKHF1, CD3E, LAG3, ZNF296, CMTM7, PCIF1, ZNF250, ITGB7, RP11-254B13.4, IL18RAP, CDC26, SELENOK, CIDEB, CREBRF, PARP8, CTLA4, CMC1,
KBTBD2, PIK3R5, RINL, HLA-B, CBLB, ITGB2, ADAM8, AL513412.1, COX14, ITPKB, CTD-2021K4.1, TAF3, LITAF, SRGN, IRF4, GIMAP7, PTPN4, SLC71A1, CAMK4, ZNF821, SASH3, RPS6P25, CHST7, RP11-2H8.4, HECA
